Organism: Homo sapiens
Source: Enrichr library PFOCR Pathways 2023
Set type: genes read from a pathway figure of a published paper
Resource: https://pfocr.wikipathways.org/

Genes (18):
- TIRAP (TIR domain containing adaptor protein)
- CTSK (cathepsin K)
- FADD (Fas associated via death domain)
- TLR9 (toll like receptor 9)
- TAB2 (TGF-beta activated kinase 1 (MAP3K7) binding protein 2)
- MIP (major intrinsic protein of lens fiber)
- IRF3 (interferon regulatory factor 3)
- LBP (lipopolysaccharide binding protein)
- IRAK4 (interleukin 1 receptor associated kinase 4)
- CD4 (CD4 molecule)
- CPO (carboxypeptidase O)
- TOLLIP (toll interacting protein)
- IL6 (interleukin 6)
- CD14 (CD14 molecule)
- TNF (tumor necrosis factor)
- CD80 (CD80 molecule)
- TRAF6 (TNF receptor associated factor 6)
- TLR3 (toll like receptor 3)

Gene list: PMC6885362 F3
Study: PMC6885362
